Disease: Autosomal dominant Charcot-Marie-Tooth disease type 2A1
Species: Homo sapiens
Database: Orphanet rare diseases and associated genes
Description: A form of axonal Charcot-Marie-Tooth disease, a peripheral sensorimotor neuropathy, presenting with a more prominent muscle weakness in lower than upper limbs and frequent postural tremor.
Identifier: ORPHA:99946
Parent terms: is a Autosomal dominant Charcot-Marie-Tooth disease type 2

Associated genes (1):
- KIF1B (kinesin family member 1B): disease-causing germline mutation(s) (loss of function), PMID:11389829 PMID:20301462
